Regulation of Cellular Component Biogenesis (GO:0044087)
Homo sapiens, Enrichr library GO Biological Process 2026

Set type: genes annotated to a Gene Ontology biological process
Resource: http://www.geneontology.org/

Genes (42):
AFG2A AFG2B AGT AIRIM ANKRA2 APOE BAG5 BBS10 CCL19 CD36 CINP DAB2IP EZR FAM110C GFAP HCFC1 HJURP HSP90AA1 HSPA8 INSM1 IRGM LATS1 METTL18 MSN NCLN
NF2 NOTCH1 PINK1 PTPN11 RAP1A RAP1B RAPGEF1 RAPGEF2 RDX ROCK1 ROCK2 SNCAIP TIE1 TJP1 TRAF2 VPS11 ZNF574
